Rho GDP-dissociation inhibitor activity
Gallus gallus, Gene Ontology annotations

Prevents the dissociation of GDP from the small GTPase Rho, thereby preventing GTP from binding.

Identifier: GO:0005094
Parent terms: is a GDP-dissociation inhibitor activity
Aspect: molecular function
Evidence codes: IBA biological aspect of ancestor; IEA electronic annotation

Genes annotated directly (3):
- ARHGDIA (Rho GDP dissociation inhibitor alpha): enables, IEA; IBA
- ARHGDIB (Rho GDP dissociation inhibitor beta): enables, IEA; IBA
- ARHGDIG (Rho GDP dissociation inhibitor gamma): enables, IEA; IBA
